Set: GOBP_REGULATION_OF_MRNA_METABOLIC_PROCESS
Species: Homo sapiens
Database: MSigDB 2026.2.Hs, GO biological process
Description: regulation of mRNA metabolic process
Exact source: GO:1903311

Members (435):
PNN, MAPK14, MIR125B1, MIR193A, AGO1, MIR365A, SRSF12, MIR501, DHX36, MIR423, ZFP36, SMG8, ARB2A, RBM38, METTL3, WTAP, MIR663A, CNOT6L, TENT5C, RBFOX1, EDC3, LSM1, DCP1A, MIR18A, MIR34B,
MIR519A1, SRSF9, MIR212, LSM7, PRRC2A, NPM1, MIR24-1, SRSF1, DDX5, PDE12, AGO3, SMG1, ARGLU1, DAZL, FASTKD5, RBM5, HNRNPA0, ELAVL1, SRSF8, CSDE1, CSTF3, DAZ2, RNPS1, MIR203A, MIR191,
PAIP1, DHX34, SRSF7, U2AF2, MIR486-1, FTO, BCLAF1, RBFOX3, CRYZ, ACIN1, SRSF5, CELF3, MIR517A, MIRLET7C, CDC73, EDC4, MIR106A, MIR27B, RPS6KB1, DCPS, LARP7, MIRLET7E, AHCYL1, PABPN1, PIWIL2,
APEX1, MIR140, CELF5, ALYREF, SNRPF, MIR190B, RBM8A, PRKCA, DCP1B, FASTKD2, TIAL1, EFTUD2, RBM14, SYNCRIP, WDR77, RBM11, FXR2, EIF4A3, MIR214, TNRC6C, MIR543, MIR200C, NRDE2, MIR302A, RC3H1,
MIR342, SNIP1, MIR26B, MIR562, PKP3, MIR485, CNOT10, ZBTB7A, MIR100, MIR9-1, MIRLET7A1, CACNG7, TENT5A, MIR4286, MIR106B, ZC3H12D, CWC22, TUT1, NUP98, KHDRBS1, HNRNPL, HNRNPC, TAF15, RBFOX2, SRSF2,
CCNL2, NCBP1, PIAS4, MIR210, VIP, MIR544A, CDK11A, TOB1, RBM33, TENT4A, MIR130A, MAGOH, NT5C3B, HNRNPD, RBM24, TENT5D, CSTF1, PRRC2B, HELZ, DAZ4, NANOS3, TRAF5, LARP4B, PCF11, CNOT8,
DAZ3, CCNB1, ANGEL2, MIR98, RBMX, ZFP36L2, TIA1, SRPK1, MIR181D, PABPC1, MIR424, CAPRIN1, CNOT4, MIR665, PNLDC1, MIR200B, MIR151A, YTHDC1, LSM3, UPF3B, MIR181C, BTG2, ZC3H12B, MIR20B, FAM76B,
YBX1, PRDX6, DHX9, MIR211, QKI, MIR320A, CNOT1, SAP30BP, MIR206, TRA2B, RC3H2, MIR19A, TNRC6A, MAPKAPK2, IGF2BP2, UPF2, SNRPE, ZC3H12A, YTHDF1, PKP1, PIWIL1, PRR5L, RBPMS, MIR373, IGF2BP3,
ZC3H12C, MIR149, MIRLET7B, RIDA, RBM4, CELF4, RBM15, ALKBH5, IGF2BP1, SAMD4A, MIR329-1, TRAF2, PNPT1, SRSF3, CELF1, KHSRP, MIR29B1, RBM39, GTPBP1, ROCK1, TIRAP, FXR1, NICOL1, PAN2, MIR181A2,
PAN3, CARHSP1, MIR326, STH, LARP1, A1CF, NANOS1, SNW1, MEX3D, MIR192, NANOS2, MIR145, MIR181B1, RBPMS2, LSM2, KHDRBS2, FBLL1, HNRNPK, PRKCD, SRPK2, SERBP1, NOVA2, AAR2, MIR128-1, SNRPG,
SON, BARD1, CNOT7, PRPF8, CSTF2, SNRPD3, TRAF3IP2, SNRPB, RBM7, MIR885, H1-2, CELF2, DIS3L2, H1-3, TARDBP, MIR125A, MIR337, FASTKD4, HNRNPU, MIR185, RBM25, METTL16, CPEB1, CNOT11, UPF3A,
TNRC6B, E2F1, NBAS, DYRK1A, BANP, MIR93, SNRPD2, DAZ1, MIR96, MIR30B, ARID5A, ZAR1, NORAD, RBM23, TENT5B, PABPN1L, DAZAP1, MIR517C, DIS3, MIR708, L1TD1, MIR130B, CCNL1, LRPPRC, ADARB2,
LSM5, SFSWAP, SRRM1, MIR340, LSM6, MIR199B, CNOT12, SMU1, NCBP2, NSRP1, GDNF, MIR135B, SNRPD1, FASTKD3, UPF1, KAT8, CDK11B, MIR23A, HDAC7, ZFP36L1, AKT1, YTHDF2, HNRNPA1, CSDC2, MOV10,
TUT7, IKBKE, SLC11A1, TENT4B, PUF60, EIF4ENIF1, LSM4, CLP1, TTC5, PARN, MIR302C, FUS, RBMY1A1, DDX6, SRSF4, YBX3, MIR520C, ROCK2, GTSF1, NOCT, SRRM4, MYD88, MIR491, METTL14, MIR625,
CASC3, NOVA1, THUMPD2, MEIOC, FASTKD1, APOBEC1, PRMT5, CDK9, CNOT3, MIR655, PATL2, IREB2, PUM2, ZC3H14, BOLL, TRIM71, DDX17, MIR497, PTCD2, MIR146A, CELF6, MIR137, YTHDF3, KHDRBS3, REST,
MIR519D, MIR19B1, RBM20, CPEB3, MIR1-1, DCP2, XRN1, LARP1B, RBM15B, PUM1, SMG9, HNRNPAB, CNOT2, MIR495, MIR195, SAP18, PTBP1, MIR103B1, MIR608, MIR27A, AGO2, SRSF6, CNOT9, MIR20A, PLEKHN1,
NYNRIN, RBM4B, KHNYN, PCBP4, GIGYF2, MIR204, C1QBP, MIR142, PATL1, THRAP3, THORLNC, CNOT6, DND1, ELAVL4, JMJD6, MIR483, AXIN2, TUT4, MIR133A1, SRSF10, SLIRP, IWS1, MIR223, SRPK3, VIM,
SENP1, CLNS1A, FMR1, FASTK, RBM46, CIRBP, ZC3HAV1, RBM47, SAMD4B, SNRNP200
